GO term: copper ion transport
Species: Sus scrofa
Database: Gene Ontology annotations
Description: The directed movement of copper (Cu) ions into, out of or within a cell, or between cells, by means of some agent such as a transporter or pore.
Identifier: GO:0006825
Parent terms: is a transition metal ion transport
Child terms with annotated genes: copper ion import (4); copper ion transmembrane transport (5)
Aspect: biological process
Evidence codes: IEA electronic annotation; ISS sequence or structural similarity

Genes annotated directly (3):
- ATP7B (ATPase copper transporting beta): involved in, IEA
- SLC31A1 (solute carrier family 31 member 1): involved in, ISS; IEA
- SLC31A2 (solute carrier family 31 member 2): involved in, IEA

Further genes annotated to more specific terms (4):
SLC39A11 STEAP3 STEAP4 ATP7A
